Organism: Homo sapiens
Source: Enrichr library ARCHS4 TFs Coexp
Set type: genes whose expression correlates most with the named gene across public RNA-seq samples
Resource: http://amp.pharm.mssm.edu/archs4

Genes (299):
ABCA13 ABTB1 AC018755.18 ADAM8 ADGRE3 ADGRE5 ADGRG3 ADH7 AGBL2 AGR3 ALAS2 ALDH3A1 ALOX15 AMY1C ANKRD66 ANXA11 AP5B1 APOBEC4 AQP3 AQP5 AQP9 ARAP1 ARMC3 ARRB2 ATP2C2
B3GNT8 BBOF1 BCL6 BPIFA1 BPIFB1 BST1 C11orf16 C11orf97 C19orf38 C1orf87 C22orf15 C5AR1 C7orf57 CABCOCO1 CACNG6 CAPN9 CAPS CAPSL CCDC146 CCDC17 CCDC170 CCDC180 CCDC187 CCDC190 CCDC33
CCDC39 CCDC60 CCDC78 CCDC89 CD164L2 CDHR3 CDHR4 CDS1 CEACAM3 CELSR1 CETN2 CFAP100 CFAP126 CFAP141 CFAP157 CFAP184 CFAP263 CFAP276 CFAP43 CFAP44 CFAP45 CFAP46 CFAP52 CFAP53 CFAP57
CFAP65 CFAP70 CFAP73 CFAP77 CFAP90 CFAP91 CFP CHST9 CIB1 CIBAR2 CIMAP1B CIMAP3 CIMIP1 CIMIP2B CLEC4D CLIC6 CLXN CNGA4 CR392000.1 CRACDL CROCC CROCC2 CSF2RB CXCL17 CXCR1
CXCR2 CYP2B7P CYP2F1 CYP4B1 DCDC2B DHRS9 DLEC1 DNAAF1 DNAAF3 DNAAF8 DNAH1 DNAH10 DNAH12 DNAH2 DNAH3 DNAH5 DNAH6 DNAH9 DNAI1 DNAI2 DNAJA4 DNAJB13 DNALI1 DOK3 DRC1
DRC3 DRC7 DTHD1 DYNLRB2 DYSF DZIP1L ECRG4 ECT2L EFHD2 ELF3 EPB42 ERICH3 FAM157A FAM174A FAM187A FAM216B FAM81B FANK1 FCGR3B FFAR2 FHAD1 FOXJ1 FPR1 FPR2 FRAT1
FRMPD2 GAS2L2 GLT1D1 GSTA2 HCAR2 HCG27 HCK HOATZ HRH2 HS3ST6 HYDIN IFT172 IL17RA IL1R2 IL5RA KATNIP KCNE3 KIF19 LDLRAD1 LILRA6 LILRB3 LIMK2 LOC102723475 LRP10 LRRC10B
LRRC18 LRRC23 LRRC25 LRRC46 LRRC71 MAP3K19 MAPK14 MAPK15 MED25 MMP25 MNDA MORN5 MROH9 MS4A8 MSMB MSRB1 MUC15 MUC4 MUC5AC MXD1 MYO1F NADK NCF1 NCF1C NCF2
NCF4 NFAM1 NHLRC4 NLRC4 NWD1 ODAD1 ODAD2 ODAD3 ODAD4 OMG P2RY13 PLEKHG7 PLEKHS1 PRDX5 PRKCD PROK2 PRR15 PRR29 R3HDM4 RABL2B RASGRP4 RIBC1 RNF149 ROPN1L RP1
RP11-467J12.4 RP11-569D9.5 RRAD RSPH1 RSPH4A SAXO2 SAXO4 SCGB1A1 SCGB3A1 SCPEP1 SECTM1 SIGLEC14 SIGLEC5 SIGLEC9 SIRPB2 SLC16A5 SLC25A37 SLC44A4 SLC45A4 SLC6A6 SLFN13 SLPI SMAP2 SNTN SPAG17
SPAG6 SPAG8 SPATA18 SPEF1 SPI1 SRD5A2 ST6GALNAC2 STEAP3 STK40 STOML3 SYTL3 TEKT1 TEKT4 THEMIS2 TJP3 TLR1 TLR2 TLR4 TLR8 TMEM190 TMEM231 TNFRSF10C TPPP3 TREM1 TRPV4
TSPAN1 TSPAN19 TTC29 TTLL10 TTLL9 TUBA4B TUBB4B UBXN10 UNC93B1 VASP VNN2 VSIR VWA3A VWA3B WDR38 WDTC1 WFDC2 WFDC6 WNT9A XPO6 ZBBX ZDHHC1 ZDHHC18 ZMYND10

Gene list: SLC22A4 human tf ARCHS4 coexpression
